microRNA set: Lhx6
Species: Mus musculus
Database: miEAA, miRTarBase mature

microRNAs (8):
mmu-miR-466i-5p mmu-miR-681 mmu-miR-466k mmu-miR-466f mmu-miR-466d-5p mmu-miR-3472 mmu-miR-466l-3p mmu-miR-466l-5p
